# 8-oxo-7,8-dihydrodeoxyguanosine triphosphate pyrophosphatase activity

Organism: Mus musculus
Source: Gene Ontology annotations
Aspect: molecular function
Evidence codes: EXP inferred from experiment; IBA biological aspect of ancestor; IEA electronic annotation; ISO sequence orthology; ISS sequence or structural similarity

Catalysis of the reaction: 8-oxo-7,8-dihydrodeoxyguanosine-triphosphate (8-oxo-dGTP) + H2O = 8-oxo-7,8-dihydrodeoxyguanosine phosphate (8-oxo-dGMP) + diphosphate. 8-oxo-dGTP is the oxidised form of the free guanine nucleotide and can act as a potent mutagenic substrate for DNA synthesis causing transversion mutations. 8-oxo-dGTPase hydrolyses 8-oxo-dGTP to its monophosphate form to prevent the misincorporation of 8-oxo-dGTP into cellular DNA.

Genes annotated directly (2):
- Nudt15 (nudix hydrolase 15): enables, ISS; IBA; IEA; ISO
- Nudt1 (nudix hydrolase 1): enables, EXP PMID:11572992; EXP PMID:29281266; EXP PMID:30304478; EXP PMID:7592783; 3 more

Identifier: GO:0035539
Synonyms: 8-oxo-7,8-dihydro-2'-deoxyguanosine 5'-triphosphate pyrophosphohydrolase activity; 8-oxo-7,8-dihydro-deoxyguanosine triphosphate pyrophosphatase activity; 8-oxo-7,8-dihydrodeoxyguanosine triphosphatase activity; 8-oxo-dGTP pyrophosphohydrolase activity; 8-oxo-dGTPase activity
Parent terms: is a nucleoside triphosphate diphosphatase activity
